# bilateral parasagittal parieto-occipital polymicrogyria

Organism: Drosophila melanogaster
Source: Alliance of Genome Resources disease annotations
Evidence codes: IEA electronic annotation

A polymicrogyria that is characterized by bilateral malformation of cortical development, centered around the parasagittal and mesial aspects of the parietooccipital cortex and that has material basis in homozygous mutation in the FIG4 gene on chromosome 6q21.

Associated genes (1):
- FIG4 (FIG4 phosphoinositide 5-phosphatase): implicated via orthology, IEA based on FIG4 (Hsa), FIG4 (Sce)

Identifier: DOID:0080923
Synonyms: BTOP; Polymicrogyria, Bilateral Occipital; POLYMICROGYRIA, BILATERAL TEMPOROOCCIPITAL
Parent terms: is a autosomal recessive disease; is a polymicrogyria
